Organism: Aspergillus nidulans FGSC A4
Source: Gene Ontology annotations
Aspect: biological process
Evidence codes: IBA biological aspect of ancestor

Genes annotated directly (1):
- ANIA_01779 (protein serine/threonine kinase activating protein nimO): involved in, IBA

Further genes annotated to more specific terms (1):
ANIA_03450

GO term: positive regulation of nuclear cell cycle DNA replication
Any process that activates or increases the frequency, rate or extent of the DNA-dependent DNA replication that occurs in the nucleus of eukaryotic organisms as part of the cell cycle.
Identifier: GO:0010571
Synonyms: positive regulation of DNA replication involved in S phase; positive regulation of DNA replication involved in S-phase
Parent terms: is a regulation of nuclear cell cycle DNA replication; is a positive regulation of cell cycle process; is a positive regulation of DNA-templated DNA replication
Regulates: positively regulates nuclear DNA replication
Child terms with annotated genes: positive regulation of mitotic cell cycle DNA replication (1)
